Organism: Mus musculus
Source: MSigDB 2026.2.Mm, Mammalian Phenotype Ontology

Members (36):
Hoxd13, Ccn3, Ihh, Gdf6, Cyp51, Tbx3, Hotair, Tbx5, Hoxd11, Fbn2, Fgfr1, Chsy1, Ift88, Flnb, Morc2a, Sall1, Evx2, Mdga2, Smad3, Hoxd12, Enpp1, Lmbr1, Sall4, Npr3, Gli3,
Col1a1, Zic2, Colgalt1, Zeb1, Bmpr1b, Fmn1, Gdf5, Hoxa11, Trp63, Foxc1, Hoxa13

Gene list: MP_ABNORMAL_CARPAL_BONE_MORPHOLOGY
any structural anomaly of the nine nodular bones of the joint between the forelimb bones and the front paws/hands consisting of the scapholunar, triangular, greater multiangular, lesser multiangular, capitate, hamate, centrale and the sesamoids
Exact source: MP:0000554
